Organism: Homo sapiens
Source: CellMarker 2.0
Tissue: Skin
Condition: Head And Neck Squamous Cell Carcinoma

Marker genes (4):
- CD45RA: experiment (PMID 35418195)
- CD27 (CD27 molecule): experiment (PMID 35418195)
- CD4 (CD4 molecule): experiment (PMID 35418195)
- CD3: experiment (PMID 35418195)

Cell type: Naive CD4+ T cell, Skin, Head And Neck Squamous Cell Carcinoma
Cell Ontology: CL:0000895
Papers: PD-L1 and ICOSL discriminate human Secretory and Helper dendritic cells in cancer, allergy and autoimmunity. Nature communications 2022 (PMID 35418195)
